Organism: Homo sapiens
Source: Probes & Drugs

Targets (6):
- CA1 (carbonic anhydrase 1): biochemical pActivity 7.02
- GLO1 (glyoxalase I): biochemical pActivity 4.87
- CA9 (carbonic anhydrase 9): biochemical pActivity 8.21; cellular pActivity 8.21
- CA2 (carbonic anhydrase 2): biochemical pActivity 6.97
- MTCA1: biochemical pActivity 5.05
- CA12 (carbonic anhydrase 12): biochemical pActivity 8.14; cellular pActivity 8.14

Compound: PD180751
